# GOBP_LIPID_METABOLIC_PROCESS

Organism: Homo sapiens
Source: MSigDB 2026.2.Hs, GO biological process

lipid metabolic process

Members (1269):
AACS, RDH11, SC5D, MLYCD, ST3GAL6, ATM, APOF, ABHD3, PECR, SIRT2, CIDEB, FGF19, GGCX, GLA, NR0B1, PLCZ1, LSS, IGFBP7, HSD17B2, MMUT, LACTB, SCP2, ACOT11, HADH, UGT1A4,
LCAT, ECHDC2, PDSS2, SREBF1, ABCG4, GRPEL2, MIR185, SPP1, GAL3ST2, CHKA, AVP, PGK1, CERS5, ACADL, CRAT, GK, GCDH, APOA1, CHP1, ALDH1A2, SGMS2, RDH8, PI4KAP2, MSMO1, MLXIPL,
STARD7, TREM2, HMGCLL1, PIGV, PIP4K2C, PRXL2B, CYP26B1, PPM1L, CYP2J2, APOA4, OXCT2, UGT2B15, ADH1B, ADH1A, NPC1L1, SACM1L, MIR195, OXCT1, ELOVL7, ASAH2, FABP3, BAAT, FITM2, FADS6, TNFRSF1A,
ACAD9, ABHD6, MVD, AGT, PTGES2, AVPR1A, HSD17B10, GGTLC1, STS, ST6GALNAC4, APOA5, CLN3, OSBPL7, PIK3CA, GC, MBOAT7, DHCR7, PLPP5, BPNT1, GK5, PIK3CD, FANCD2OS, ACOX3, SIK1, PLCL2,
NR1H2, APOC4, TRIB3, ADIPOQ, BMX, GPCPD1, EFR3A, PLPPR2, VDR, ALKBH7, ABCD3, PNPLA3, LONP2, PLPP6, FSHB, ACSM4, LRP1, NUDT19, CUBN, ST8SIA2, SOAT1, GK2, UGT1A1, CAV1, AVIL,
LTC4S, TPRA1, SQLE, INPP4A, MIR29B1, PIGG, DHRS4L2, NAGA, DHRSX, RGR, ST8SIA1, MIR98, PLCG2, CYP2B6, TWIST1, CYP4V2, GNPAT, CYP4F8, RORC, TM9SF2, CNEP1R1, GPAT4, SLC44A3, PI4K2B, ADH6,
FAR2, PLA2G5, FITM1, GSTP1, CYP4F3, TECR, PIGT, LIPJ, ECHS1, CYP19A1, RDH13, PGS1, DGKQ, ABCC1, CD74, ENPP6, CYP2S1, LPIN3, FASN, ELOVL2, IP6K3, LIPE, PIK3C2A, PLEKHA3, DGKB,
LRAT, OLAH, PNPLA4, PTGR3, CDIPT, PLAAT5, SYNJ2, RAB38, PLPPR1, PPARD, PISD, SPTLC1, NEU2, PLA2G4C, PIP5KL1, CYP17A1, NR5A1, PCCB, PDK2, TSKU, RBP1, HACD3, MAPK1, DPEP1, PIGF,
TYSND1, SDR42E1, PLD2, SRD5A1, ALDH8A1, FABP9, FAAH, ABHD11, INPP5J, LIAS, CYP1A2, OXSM, CYP2U1, DOLPP1, ABCD4, AKR1C4, PDPR, FABP5, SULT2A1, SLC27A1, AKT1, CHST10, AWAT2, HPGD, CYP46A1,
AGTR1, HSD17B11, HSD17B6, GHSR, PEX2, THRSP, CYP27C1, C3, ASAH1, LIPA, STARD4, CYP1A1, MIR27A, MIR127, ETNK1, CYP24A1, NCOA2, JMJD1C, UCP3, SCCPDH, CDS2, RNF213, SRD5A3, APOBEC1, LBR,
RICTOR, SORL1, C1QTNF5, MTMR8, MCEE, B3GALNT1, PIGA, TMEM135, MIR182, ENPP2, OSBPL6, HSD17B3, SNAI1, PI4KA, CIDEA, LHB, HCAR1, KAT2B, CES1, DHRS7, PIGU, FAXDC2, PDP1, TTC7B, CYP4Z1,
GGT3P, MBOAT2, PPARA, PITPNB, RDH12, LPCAT3, CARTPT, PIPSL, CRPPA, SLC44A1, CPNE6, CEL, CYP26C1, UGT2B17, ATG14, CTHRC1, ACOT12, ST6GALNAC5, UGT2A1, ZFP69, PLPPR3, NEU3, FUT3, PIGZ, CYP51A1,
SYNJ1, FUT4, ACSL5, ABCA12, PLA2G4A, NUDT8, SHH, CRLS1, ENPP7, SOAT2, ECHDC3, NEU1, PNLIPRP2, PLTP, PNPLA8, DHRS4L1, INSIG1, RORA, PIAS4, PLA2G4B, ITPKA, ST8SIA5, ELOVL6, HCAR2, SCPEP1,
PNLIPRP1, HMGCS2, ATF2, LIPC, PRKAA1, IP6K1, XBP1, STARD3, GDE1, SCARF1, MOGAT3, BCKDK, LPCAT2, HADHB, PLSCR1, ECHDC1, ASXL3, PPT1, SMPD4, TECRL, MOGAT1, MTMR14, SLC16A1, PLCD4, AWAT1,
RBP2, PMVK, ABCB11, PIP4K2A, TMEM43, B3GALT2, RXRA, GALC, ARSA, CLN8, SIRT3, CYP4F2, UGT1A9, LIPT1, EDF1, ACSBG1, CYP3A4, AGPAT3, BGLAP, CYP21A2, SCAP, APOH, CYP4F11, EDN2, AASDH,
CBR1, GGT2P, BTN2A1, ELOVL4, CYP11B2, INPP5F, HPGDS, AOX1, GGT5, IDI2, DGKH, IL1B, PNPLA7, ID2, TAFAZZIN, SERPINA6, ERLIN2, MTMR6, PLCD1, PIKFYVE, KDSR, ACSF2, MBOAT1, ALOX12, ARV1,
TPP1, SCD5, MIR342, B4GALNT1, HTR2B, SLC27A5, MTMR9, GSTA1, NPC2, PITPNM2, GLTP, PIK3R3, ABCA1, ADH4, ADIPOR2, WNT4, CLU, ACSBG2, ABHD16A, ADHFE1, BMP6, FIG4, ACER3, GFI1, COQ2,
ADM, ALK, PLA2G2C, RBP3, ITPKB, LPCAT4, SMPDL3B, SAMD8, ABHD12B, NFKB1, POR, ACAA2, NAAA, MBTPS2, CYP2R1, BMP5, MIR16-1, PRKACA, PIGB, MIR30C1, GDPD2, OSBPL1A, TMEM86B, INPP5A, SPTSSB,
ACSM2B, ACSL4, ACBD7, CYP1B1, CYP3A7, DECR2, CYP2W1, SIRT4, NR0B2, SLC27A4, SPTSSA, CLN6, APPL2, ANGPTL8, B4GALT3, UGT1A3, PLA2G15, C19orf12, KIF12, ADH7, PLA2G1B, SULT1C3, GAL3ST4, BMP2, ACADM,
PTPMT1, CPT2, APOM, ALDH3B2, MIR192, MTMR12, GBA2, B3GNT5, PIGQ, SIRT1, SLC25A17, GGT1, PEMT, FDFT1, ST3GAL1, MBOAT4, CIDEC, ACACB, POMC, SGMS1, PIGL, MIR132, OMA1, LRP2, ACSS1,
LCT, MFSD2B, PIK3C3, DKKL1, BBS4, ACSM5, SDR42E2, INPP5B, DPEP2, PLA2G4D, PIK3CB, B3GALT4, GPIHBP1, PIK3R5, ALOX12B, GPAT3, TAMM41, GIP, GLYATL2, PIGH, PIK3CG, MC2R, AGPAT1, ADTRP, FUT6,
AIG1, PIP4K2B, TTC7A, FAM120A2P, BECN1, GGTA1, ACSL6, DEGS2, GGT7, AKR1C8, CPT1B, CCDC3, CHAT, GPR146, PDGFA, ST3GAL3, ACER1, DGKG, PCCA, ATP5F1A, FGF23, PCK1, ACACA, LPL, DAGLB,
CERS1, ASAH2B, SERINC1, PRKCD, FUT2, SERPINA3, STAR, PTGIS, LRP8, PLCB4, PLA2G4F, HSD11B2, MIR548P, GDPD1, MTTP, BLOC1S6, APOC2, PIP5K1C, PITPNA, EHHADH, GNAI1, DGAT2, PITPNM1, ECI2, TBXAS1,
ABHD8, RDH16, GPX1, PAFAH2, PTEN, HSD17B1, MIR206, SIGMAR1, AUH, PCYT2, INPP1, LIPH, PM20D1, FUT5, RDH5, LDLR, OCRL, HMGCR, ST6GALNAC6, PIP4P1, ACAD8, PLB1, VAPB, FUT1, ERLIN1,
PIK3C2B, ST8SIA6, OSBPL3, ABCB4, MED1, MBTPS1, LPGAT1, FBXW7, ACOT1, DPEP3, LMF1, DHRS11, EPHX1, SERAC1, ORMDL3, PLAAT2, CERS3, TEX2, AGK, DGKA, PLA2G4E, PTGS2, SBF1, CYP27B1, TMX1,
CERK, FGFR4, FADS2B, PTDSS2, ST6GALNAC3, B4GALT1, DNAJC19, DPM2, ABCG1, NCOR1, TNF, CAV3, ACOT9, DHDDS, GAL3ST3, CYP3A43, PCYT1A, PRMT3, SLC16A11, NPC1, OSBPL9, PIP4P2, PLCXD3, PRKD2, FUT9,
STUB1, LIPM, CYP8B1, TIPE3, NEU4, IP6K2, DOLK, PITPNC1, ST3GAL5, PLA2G12B, MFSD2A, PLA2G3, SMPD2, SDR9C7, SEC14L2, AADAC, PDK3, PGAP3, MGST3, ACSS3, APOB, TTR, PTPRQ, UGT2A2, PIGM,
FAM135B, REST, SCT, ACER2, EDN1, ACBD4, MTOR, MTMR7, RETSAT, PI4KB, PIP5K1B, DGAT1, MIF, AOAH, CBR4, SPTLC3, STARD10, RDH10, ZNF670, RUFY1, PIGK, UGT1A6, CPT1C, IFNG, CYP2C19,
CYP39A1, SRSF1, TMEM68, FA2H, CTDNEP1, UBR4, NR1I2, GDPD3, GNB3, PDE3B, PLCG1, APOBR, GPAM, LIPF, ABCD1, PTGR2, MTMR4, ST8SIA3, ACSF3, H6PD, CYP2C18, PLA2G7, HDLBP, DBI, DHRS2,
GSTM2, PEX7, HSD17B12, IL4, PIGN, BCO1, LIPT2, GGTLC3, EBP, SPATA18, DGKZ, HNF4A, ORMDL2, IMPA1, VAC14, HAO1, PTGDS, PLA2G2D, GDPD5, ABHD1, GLB1, AGPAT5, PAK4, LPIN2, CERS6,
EPHX2, MIR204, CHLSN, UGT2A3, CERS4, CYP2C8, SUMF1, FABP2, CYGB, ACOT6, LGALS13, APOL2, HSD17B7, NSDHL, A4GALT, AKR1C2, PIGP, CWH43, SRD5A2, C1QTNF9B, ST3GAL2, PEDS1, FMO5, PLPP3, HSD3B2,
PGAP2, AKR1C3, PLPPR5, FLVCR1, B4GALT4, ALOX15, GM2A, TMEM150A, PGP, ACSS2, VPS54, PHB2, ABHD4, GPS2, DHRS4, CPNE1, LIPK, APOL4, LPIN1, FAM120A, PLEKHA1, ACBD5, ACAD10, ACAA1, SORBS1,
ABHD12, PLIN5, PIGO, GAL3ST1, TPK1, MGLL, PLA2G2A, PLCD3, IMPA2, GGT6, PRKAG2, ACOT7, GPAT2, ABCA2, IVD, ALOX15B, SPNS2, PAM, SCARB1, PITPNM3, MLST8, CYP2C9, LDLRAP1, ABCA4, CEACAM1,
DHRS9, COP1, AKR1C1, PAFAH1B2, CD36, A3GALT2, B4GALT6, FADS2, SMPD1, ACOX2, PLCXD1, INS, PLA2G10, GAL, PLD6, CYP2D6, FDXR, RDH14, CPNE3, SLC44A4, MGST2, UVRAG, SCARB2, ELOVL3, PLIN1,
FABP6, ZBTB20, SLC27A6, SAMD1, MIR33A, PLCB2, NR1H4, SMPD3, HELZ2, PIK3R1, PNPLA5, CYP7A1, PTGS1, CRYL1, PNPLA1, FABP12, CES2, UGT8, PAFAH1B3, C1QTNF2, IDI1, ENDOU, HCAR3, GBGT1, PROX1,
CYP3A5, HACD2, INPP4B, CYP4A11, ETFBKMT, G6PD, FUCA1, SELENOI, PTGR1, SLC27A3, UGT1A5, THEM5, MOGAT2, SLC30A5, PLPP1, CPNE7, RUBCNL, PLCH2, MACROH2A1, IPMK, FAAH2, INPP5K, PLA2G12A, DDHD1, PLAAT3,
TTPA, THEM4, ACOXL, BCKDHB, APOL5, PPARGC1A, PLPP2, CEPT1, GGPS1, GBA1, ACOT2, ACAD11, HACL2, LARGE1, GDPD4, MVK, CACNA1H, ACLY, PIK3C2G, APOD, DGAT2L6, PLCB3, MPPE1, ELOVL1, ACAT1,
LRCOL1, CYP26A1, PAFAH1B1, ANGPTL3, MIR9-1, AGPS, NR5A2, ACOT8, MECR, PLAA, APOC1, RBP4, GPLD1, DECR1, GALR2, PRKAA2, ADRB3, ACADSB, PIK3R4, PLCXD2, CYP7B1, HSD17B4, CYP2A13, HADHA, ABHD16B,
ABHD2, MTMR2, PRDX6, HSD17B8, CH25H, GPAA1, MIR1-1, SLC45A3, ITPKC, LIPI, PTGES3, ADH1C, PANK2, PLPPR4, UGT2B11, LIPG, CYP2E1, EEF1A2, PDK4, APOE, PGAP4, IRS1, PIGW, CSNK1G2, INPP5E,
ABCA5, SCD, RPTOR, CLPS, EIF6, UGT2B28, OSBPL2, LEP, ISYNA1, FGF1, ADORA1, SNAI2, SIRT6, PNLIP, CROT, PLEKHA8, FADS1, PDE3A, PIGC, OC90, UGT1A10, VAPA, SUMF2, TPTE2, DHRS7B,
HAO2, PDK1, CHKB, ALDH1A1, CERS2, EBPL, YWHAH, NUDT7, NR1D2, INPPL1, PNPLA6, AKR1B1, RARRES2, PIBF1, PDGFB, PLAAT4, HACD1, ELOVL5, DPM1, MIR27B, PLCL1, ECH1, PLCE1, PIGS, ABCA7,
FAR1, PTDSS1, PLCH1, ETFA, CYP2D7, B3GALT1, PLCB1, BRCA1, HTR2C, ZNF202, RPE65, LPA, PPT2, ADIPOR1, FDX1, B4GALT5, CYP27A1, WDTC1, CERT1, PIGX, ACSM6, CLCN2, PPARG, LPCAT1, ACSL3,
PLAAT1, BCO2, CDS1, SPHK1, UGCG, HEXB, HSD11B1, QKI, UGT1A8, AQP8, ADRA2A, PLA1A, ABCG2, DGKE, MIR766, ABHD5, RLBP1, SPHK2, CYP4F22, SOX9, CHRM5, GSTM4, SREBF2, DAB2, SPTLC2,
ALOX5, PLA2G2F, ALDH3A2, PHYH, SLC27A2, LGMN, DGKD, GPX4, ACSM1, GSTM1, APOC3, ABHD15, HSD3B1, HSD3B7, TM7SF2, INSIG2, MTMR1, GGTLC2, BPNT2, CAPN2, CYP2A6, DPM3, SEL1L, CYP2A7, PRLR,
CETP, NR1D1, ACOX1, SGPL1, HMGCL, SLC22A13, PNPLA2, CYP2F1, ACAT2, DHRS3, HACL1, PIP5K1A, PORCN, NUS1, C1QTNF9, NSMAF, ACP6, PLPP4, ACADS, OSBPL10, CREBL2, DGKK, SNX17, OSBPL5, GBA3,
ENSG00000293349, ALDH1A3, SDR16C5, PRKD1, CYP4F12, CLPSL2, EFR3B, AGPAT2, ETFDH, AGMO, TTC39B, ETNK2, DLD, SERINC2, INPP5D, GPER1, KAT5, ST3GAL4, PNLIPRP3, SLC44A5, CPT1A, KPNB1, ABCD2, DKK3, DHCR24,
ACSM3, PIGY, AKR1B10, HSD17B13, UGT2B7, IRS2, PLA2G6, OSBPL8, ACADVL, ETFB, TM6SF2, SERINC5, DISP3, PAQR3, SULT1E1, CYP4B1, GDF15, FABP7, OSBP, ALDH3B1, UGT1A7, HYCC1, PLD1, PSAP, AGPAT4,
PEX13, PAQR4, DEGS1, BCKDHA, FADS3, CYP4A22, CPS1, ANGPTL4, NDUFAB1, MID1IP1, AKT2, CGA, TLCD3B, ABCA3, AMACR, TSPO, NR1H3, PLA2G2E, EDNRB, HTD2, CLPSL1, KLHL25, FDPS, LIPN, HACD4,
HMGCS1, AKR1D1, M6PR, MTMR3, PROCA1, ZFP92, HDHD5, PCTP, ST8SIA4, DCAF5, PLEKHA4, CHPT1, SGPP1, BSCL2, PSAPL1, FUT7, MTM1, LCLAT1, NCEH1, HEXA, LYPLA2, DBT, ALOXE3, ABCA8, PER2,
SULT2B1, NME1, NAPEPLD, BDH2, ADH5, FABP1, SGPP2, SULT1A1, SMG1, ORMDL1, DGKI, SFTPB, MIR96, PCYT1B, PRKD3, MARCHF6, HSPG2, CLSTN3, HYCC2, CYP11B1, PDSS1, SLC22A24, AKR1B15, GPRC6A, PON1,
ACSL1, UGT2B4, PTGES, ACSM2A, ACOT4, APOA2, FAM135A, HTR2A, DAGLA, ECI1, CREB1, PI4K2A, SLC44A2, MCAT, CYP11A1, EGR1, MTLN, FABP4, GPX5

Exact source: GO:0006629
